regulation of neuron differentiation
Gallus gallus, Gene Ontology annotations

Any process that modulates the frequency, rate or extent of neuron differentiation.

Identifier: GO:0045664
Parent terms: is a regulation of cell differentiation
Regulates: regulates neuron differentiation
Child terms with annotated genes: regulation of neuron maturation (3); regulation of mechanoreceptor differentiation (2); negative regulation of neuron differentiation (23); positive regulation of neuron differentiation (31); regulation of photoreceptor cell differentiation (2); regulation of amacrine cell differentiation (3); regulation of dopaminergic neuron differentiation (3); regulation of forebrain neuron differentiation (2)
Aspect: biological process
Evidence codes: IBA biological aspect of ancestor; IEA electronic annotation

Genes annotated directly (3):
- BIN1 (bridging integrator 1): involved in, IEA
- FGF20 (fibroblast growth factor 20): involved in, IEA
- YWHAG (tyrosine 3-monooxygenase/tryptophan 5-monooxygenase activation protein gamma): involved in, IEA

Genes annotated directly: involved in, IBA (4):
- A0A8V0ZJ27
- ALK (ALK receptor tyrosine kinase)
- LTK (leukocyte receptor tyrosine kinase)
- NREP (neuronal regeneration related protein)

Further genes annotated to more specific terms (57):
- A0A8V0YCN1
- A0A8V0ZBY8
- ADRA2B (adrenoceptor alpha 2B)
- ARHGEF2 (Rho/Rac guanine nucleotide exchange factor 2)
- ASCL1 (achaete-scute family bHLH transcription factor 1)
- ATOH1 (atonal homolog 1 (Drosophila))
- B2M (beta-2-microglobulin)
- BEND6 (BEN domain containing 6)
- BMP7 (bone morphogenetic protein 7)
- BRINP1 (BMP/retinoic acid inducible neural specific 1)
- BRINP2 (BMP/retinoic acid inducible neural specific 2)
- BRINP3 (BMP/retinoic acid inducible neural specific 3)
- CALR (calreticulin)
- CDK5RAP2 (CDK5 regulatory subunit associated protein 2)
- CNTN4 (contactin 4)
- CPNE1 (copine 1)
- DISP3 (dispatched RND transporter family member 3)
- DIXDC1 (DIX domain containing 1)
- DLX2 (distal-less homeobox 2)
- DTX1 (deltex E3 ubiquitin ligase 1)
- ECT2 (epithelial cell transforming 2)
- EDNRB (endothelin receptor type B)
- FGFR1 (fibroblast growth factor receptor 1)
- FST (follistatin)
- GDPD5 (glycerophosphodiester phosphodiesterase domain containing 5)
- HES1 (hes family bHLH transcription factor 1)
- HEY1 (hes related family bHLH transcription factor with YRPW motif 1)
- HEYL (hes related family bHLH transcription factor with YRPW motif like)
- IMPACT (impact RWD domain protein)
- LRRK2 (leucine rich repeat kinase 2)
- MAP3K13 (mitogen-activated protein kinase kinase kinase 13)
- MED1 (mediator complex subunit 1)
- MMD2 (monocyte to macrophage differentiation associated 2)
- NELL2 (neural EGFL like 2)
- NEUROD1 (neuronal differentiation 1)
- NEUROD2 (neuronal differentiation 2)
- NKX2-5 (NK2 homeobox 5)
- POU4F2 (POU class 4 homeobox 2)
- PROX1 (prospero homeobox 1)
- PTBP1 (polypyrimidine tract binding protein 1)
- REST (RE1 silencing transcription factor)
- S100B (S100 calcium binding protein B)
- SFRP1 (secreted frizzled related protein 1)
- SFRP2 (secreted frizzled related protein 2)
- SHH (sonic hedgehog)
- SIN3A (SIN3 transcription regulator family member A)
- SIX3 (SIX homeobox 3)
- SOX11 (SRY-box 11)
- SOX2 (SRY-box 2)
- SOX3 (SRY-box 3)
- TCF12 (transcription factor 12)
- TCF4 (transcription factor 4)
- TRIM32 (tripartite motif containing 32)
- VWC2 (von Willebrand factor C domain containing 2)
- WNT2B (Wnt family member 2B)
- ZC4H2 (zinc finger C4H2-type containing)
- ZEB1 (zinc finger E-box binding homeobox 1)
